Set: PMC5884424-NIHMS74384-supplement-Supplementary Table 7.Xlsx-Deg LMPP Vs GMP up-Unnamed 0
Species: Homo sapiens
Database: Enrichr library Rummagene signatures
Study: PMC5884424
Set type: gene sets mined from supplementary tables of open-access papers
Resource: https://rummagene.com/

Labelled up (70):
SEMA4D, PACSIN1, RAPGEF2, RSRP1, PNPLA7, OGT, KLHL6, OXR1, HEMGN, PLA2G15, PLXNA2, NHSL2, SLA, PRSS3, BTG2, ABCA6, HOPX, ZMYND8, ETS1, CD52, ZNF496, BCLAF3, SLC22A17, STXBP4, RNF103,
RAB11FIP4, AGO3, PRSS2, MZB1, NKAIN2, SCN3A, BCL11A, GDPD1, LSAMP, PRSS1, TARBP1, STARD9, IGF1R, CNTNAP2, LAPTM5, AFF1, LPIN1, ABCA13, CAB39L, LGMN, TSC22D1, TM2D3, FBXO38, SLC6A16, CLNK,
SDE2, TNRC6B, PRSS3P2, SPINT1, CALCRL, PTGDR2, TRPS1, LST1, ASAP1, SLC4A8, PER1, FAT3, GFOD1, CD34, MEIS1, OSBPL3, ZNF334, VSIR, RXFP1, CLIP3
